GO term: L-cysteine transmembrane transport
Species: Rattus norvegicus
Database: Gene Ontology annotations
Description: The directed movement of L-cysteine across a membrane.
Identifier: GO:1903712
Parent terms: is a L-cysteine transport; is a L-alpha-amino acid transmembrane transport
Aspect: biological process
Evidence codes: IBA biological aspect of ancestor; IEA electronic annotation; ISO sequence orthology

Genes annotated directly (4):
- Mfsd12 (major facilitator superfamily domain containing 12): involved in, IBA; IEA; ISO
- Slc1a1 (solute carrier family 1 member 1): involved in, ISO
- Slc1a2 (solute carrier family 1 member 2): involved in, IEA
- Slc7a11 (solute carrier family 7 member 11): acts upstream of or within, ISO
